Gene set: positive regulation of steroid hormone secretion
Species: Homo sapiens
Database: Harmonizome dataset GO Biological Process Annotations
Description: Any process that activates or increases the frequency, rate or extent of steroid hormone secretion. (Gene Ontology, GO_2000833)
Link: http://amigo.geneontology.org/amigo/term/GO:2000833
Set type: biological process
Association: gene-biological process associations from curated gene annotations
Measurement: association by literature curation

Genes (11):
TAC1, GHRL, C1QTNF1, TMF1, RETN, GALR1, BMP6, GAL, NKX3-1, CRH, RUNX1
